Organism: Homo sapiens
Source: Harmonizome dataset GeneSigDB Published Gene Signatures
Set type: PubMedID
Association: gene-PubMedID associations by PubMedID of publication reporting gene signature
Measurement: association by data aggregation

Genes (7):
- NR4A3 (nuclear receptor subfamily 4 group A member 3)
- GPR37 (G protein-coupled receptor 37)
- ADPRM (ADP-ribose/CDP-alcohol diphosphatase, manganese dependent)
- HMGXB4 (HMG-box containing 4)
- RGS1 (regulator of G protein signaling 1)
- RRM2B (ribonucleotide reductase regulatory TP53 inducible subunit M2B)
- SHARPIN (SHANK associated RH domain interactor)

Set: 14728809-Table3a
Study: PMID:14728809
Link: http://genesigdb.org/genesigdb/signaturedetail.jsp?signatureId=14728809-Table3a
